Organism: Mus musculus
Source: miEAA, miRWalk GO mature

microRNAs (11):
mmu-miR-106b-5p, mmu-miR-223-3p, mmu-miR-291a-3p, mmu-miR-291b-3p, mmu-miR-294-3p, mmu-miR-295-3p, mmu-miR-302d-3p, mmu-miR-30e-5p, mmu-miR-503-5p, mmu-miR-758-3p, mmu-miR-93-5p

microRNA set: GO0071850 mitotic cell cycle arrest
